Phenotype: inviable after spore germination with normal, unseptated germ tube morphology
Species: Schizosaccharomyces pombe
Database: PomBase single-locus phenotype annotations
Description: A phenotype in which a spore germinates to produce a normal germ tube, but does not septate or go on to form a viable dividing cell.
Identifier: FYPO:0000311
Synonyms: inviable following spore germination with normal, unseptated germ tube morphology; inviable germinated spore with normal, unseptated germ tube morphology; lethal after spore germination with normal, unseptated germ tube morphology
Parent terms: is a inviable after spore germination, without cell division, with normal germ tube morphology

Genes whose perturbation gives this phenotype (237):
- abz1: abz1delta (deletion, microscopy) PMID:23697806
- ags1: ags1delta (deletion, microscopy) PMID:23697806
- alg1: alg1delta (deletion, microscopy) PMID:23697806
- alg11: alg11delta (deletion, microscopy) PMID:23697806
- alr2: alr2delta (deletion, microscopy) PMID:23697806
- arc2: arc2delta (deletion, microscopy) PMID:23697806
- arf1: arf1delta (deletion, microscopy) PMID:23697806
- aro1: aro1delta (deletion, microscopy) PMID:23697806
- aro2: aro2delta (deletion, microscopy) PMID:23697806
- bet1: bet1delta (deletion, microscopy) PMID:23697806
- bms1: bms1delta (deletion, microscopy) PMID:23697806
- bos1: bos1delta (deletion, microscopy) PMID:23697806
- brr2: brr2delta (deletion, microscopy) PMID:23697806
- cbr1: cbr1delta (deletion, microscopy) PMID:23697806
- cca2: cca2delta (deletion, microscopy) PMID:23697806
- cdc48: cdc48delta (deletion, microscopy) PMID:23697806
- cdh1: cdh1delta (deletion, microscopy) PMID:23697806
- cdk9: cdk9delta (deletion, microscopy) PMID:23697806
- cft1: cft1delta (deletion, microscopy) PMID:23697806
- chc1: chc1delta (deletion, microscopy) PMID:23697806
- cia2: cia2delta (deletion, microscopy) PMID:23697806
- ckn1 (DNA repair ERCC8 family protein ckn1): ckn1delta (deletion, microscopy) PMID:23697806
- cog1: cog1delta (deletion, microscopy) PMID:23697806
- cog2: cog2delta (deletion, microscopy) PMID:23697806
- cog3: cog3delta (deletion, microscopy) PMID:23697806
- cop1: cop1delta (deletion, microscopy) PMID:23697806
- cut11: cut11delta (deletion, microscopy) PMID:23697806
- cut12: cut12delta (deletion, microscopy) PMID:23697806
- cut15: cut15delta (deletion, microscopy) PMID:23697806
- cut6: cut6delta (deletion, microscopy) PMID:23697806
- cwf22: cwf22delta (deletion, microscopy) PMID:23697806
- cwf24: cwf24delta (deletion, microscopy) PMID:23697806
- cwf25: cwf25delta (deletion, microscopy) PMID:23697806
- cwf28: cwf28delta (deletion, microscopy) PMID:23697806
- cyc1: cyc1delta (deletion, microscopy) PMID:23697806
- dbp10: dbp10delta (deletion, microscopy) PMID:23697806
- dpm1: dpm1delta (deletion, microscopy) PMID:23697806
- dpm3: dpm3delta (deletion, microscopy) PMID:23697806
- drc1: drc1delta (deletion, microscopy) PMID:23697806
- drp1 (RINT1 family protein): drp1delta (deletion, microscopy) PMID:23697806
- ebp2: ebp2delta (deletion, microscopy) PMID:23697806
- efg1: efg1delta (deletion, microscopy) PMID:23697806
- erv25: erv25delta (deletion, microscopy) PMID:23697806
- esf1: esf1delta (deletion, microscopy) PMID:23697806
- exo8: exo8delta (deletion, microscopy) PMID:23697806
- faf1: faf1delta (deletion, microscopy) PMID:23697806
- fet5: fet5delta (deletion, microscopy) PMID:23697806
- gaa1: gaa1delta (deletion, microscopy) PMID:23697806
- gdi1: gdi1delta (deletion, microscopy) PMID:23697806
- gfa1: gfa1delta (deletion, microscopy) PMID:23697806
- gle1: gle1delta (deletion, microscopy) PMID:23697806
- gln1 (glutamate-ammonia ligase Gln1): gln1delta (deletion, microscopy) PMID:23697806
- glo3: glo3delta (deletion, microscopy) PMID:23697806
- gnd1: gnd1delta (deletion, microscopy) PMID:23697806
- gpi16 (pig-T family GPI synthesis protein): gpi16delta (deletion, microscopy) PMID:23697806
- gpi8 (GPI-anchor transamidase): gpi8delta (deletion, microscopy) PMID:23697806
- gpm1: gpm1delta (deletion, microscopy) PMID:23697806
- gpt2: alg7delta (deletion, microscopy) PMID:23697806
- gua1: gua1delta (deletion, microscopy) PMID:23697806
- gua2: gua2delta (deletion, microscopy) PMID:23697806
- hmg1: hmg1delta (deletion, microscopy) PMID:23697806
- hrs1: hrs1delta (deletion, microscopy) PMID:23697806
- htb1: htb1delta (deletion, microscopy) PMID:23697806
- imp3: imp3delta (deletion, microscopy) PMID:23697806
- ipp1: ipp1delta (deletion, microscopy) PMID:23697806
- irs1: irs1delta (deletion, microscopy) PMID:23697806
- isa2: isa2delta (deletion, microscopy) PMID:23697806
- iss1: iss1delta (deletion, microscopy) PMID:23697806
- kap109: kap109delta (deletion, microscopy) PMID:23697806
- kin17: kin17delta (deletion, microscopy) PMID:23697806
- lcb1: lcb1delta (deletion, microscopy) PMID:23697806
- lrs1: lrs1delta (deletion, microscopy) PMID:23697806
- lsh1: lsh1delta (deletion, microscopy) PMID:23697806
- mas2: mas2delta (deletion, microscopy) PMID:23697806
- mdm12: mdm12delta (deletion, microscopy) PMID:23697806
- mdn1: mdn1delta (deletion, microscopy) PMID:23697806
- med15: med15delta (deletion, microscopy) PMID:23697806
- met9: met9delta (deletion, microscopy) PMID:23697806
- mot1: mot1delta (deletion, microscopy) PMID:23697806
- mpe1: mpe1delta (deletion, microscopy) PMID:23697806
- mpi1: mpi1delta (deletion, microscopy) PMID:23697806
- mpp10 (U3 snoRNP-associated protein Mpp1): mpp10delta (deletion, microscopy) PMID:23697806
- mrs1: msr1delta (deletion, microscopy) PMID:23697806
- mts4: mts4delta (deletion, microscopy) PMID:23697806
- mvd1: mvd1delta (deletion, microscopy) PMID:23697806
- myr1: myr1delta (deletion, microscopy) PMID:23697806
- nbp35: nbp35delta (deletion, microscopy) PMID:23697806
- nda3: nda3delta (deletion, microscopy) PMID:23697806
- nmd3: nmd3delta (deletion, microscopy) PMID:23697806
- noc1: noc1delta (deletion, microscopy) PMID:23697806
- noc3: noc3delta (deletion, microscopy) PMID:23697806
- noc4: noc4delta (deletion, microscopy) PMID:23697806
- nop2: nop2delta (deletion, microscopy) PMID:23697806
- npr3: npr3delta (deletion, microscopy) PMID:23697806
- nsa2: nsa2delta (deletion, microscopy) PMID:23697806
- orm1: orm1delta (deletion, microscopy) PMID:23697806
- pam1: pam1delta (deletion, microscopy) PMID:23697806
- pct1: pct1delta (deletion, microscopy) PMID:23697806
- pda1: pda1delta (deletion, microscopy) PMID:23697806
- pdf1: pdf1delta (deletion, microscopy) PMID:23697806
- pfk1: pfk1delta (deletion, microscopy) PMID:23697806
- pga2: pga2delta (deletion, microscopy) PMID:23697806
- pgm1: pgm1delta (deletion, microscopy) PMID:23697806
- pik1: pik1delta (deletion, microscopy) PMID:23697806
- pis1: pis1delta (deletion, microscopy) PMID:23697806
- pma1: pma1delta (deletion, microscopy) PMID:23697806
- pof6: pof6delta (deletion, microscopy) PMID:23697806
- pol5: pol5delta (deletion, microscopy) PMID:23697806
- ppp1: ppp1delta (deletion, microscopy) PMID:23697806
- pre1: pre1delta (deletion, microscopy) PMID:23697806
- pre3: pre3delta (deletion, microscopy) PMID:23697806
- pre5: pre5delta (deletion, microscopy) PMID:23697806
- prp10 (U2 snRNP-associated protein SF3B1): prp10delta (deletion, microscopy) PMID:23697806
- ptb1: ptb1delta (deletion, microscopy) PMID:23697806
- pup1: pup1delta (deletion, microscopy) PMID:23697806
- pup2: pup2delta (deletion, microscopy) PMID:23697806
- pwp2: pwp2delta (deletion, microscopy) PMID:23697806
- qrs1: qrs1delta (deletion, microscopy) PMID:23697806
- rae1: rae1delta (deletion, microscopy) PMID:23697806
- rar1: rar1delta (deletion, microscopy) PMID:23697806
- rer2 (cis-prenyltransferase): rer2delta (deletion, microscopy) PMID:23697806
- ret3: ret3delta (deletion, microscopy) PMID:23697806
- rib4: rib4delta (deletion, microscopy) PMID:23697806
- rio1: rio1delta (deletion, microscopy) PMID:23697806
- rio2: rio2delta (deletion, microscopy) PMID:23697806
- rlp24: rlp24delta (deletion, microscopy) PMID:23697806
- rna14 (cleavage and polyadenylation specificity factor complex subunit Rna14): rna14delta (deletion, microscopy) PMID:23697806
- rna15: rna15delta (deletion, microscopy) PMID:23697806
- rpa2: rpa2delta (deletion, microscopy) PMID:23697806
- rpb1 (DNA-directed RNA polymerase II subunit Rpb1): rpb1delta (deletion, microscopy) PMID:23697806
- rpb2: rpb2delta (deletion, microscopy) PMID:23697806
- rpb5: rpb5delta (deletion, microscopy) PMID:23697806
- rpb6 (DNA-directed RNA polymerase subunit Rpb6): rpb6delta (deletion, microscopy) PMID:23697806
- rpc10: rpc10delta (deletion, microscopy) PMID:23697806
- rpc2: rpc2delta (deletion, microscopy) PMID:23697806
- rpf2: rpf2delta (deletion, microscopy) PMID:23697806
- rpl101: rpl101delta (deletion, microscopy) PMID:23697806
- rpl13: rpl13delta (deletion, microscopy) PMID:23697806
- rpl31 (60S ribosomal protein eL31): rpl31delta (deletion, microscopy) PMID:23697806
- rpl3401: rpl3401delta (deletion, microscopy) PMID:23697806
- rpl35A01: rpl35A01delta (deletion, microscopy) PMID:23697806
- rpn2: rpn2delta (deletion, microscopy) PMID:23697806
- rpn3: rpn3delta (deletion, microscopy) PMID:23697806
- rpn7: rpn7delta (deletion, microscopy) PMID:23697806
- rpn8: rpn8delta (deletion, microscopy) PMID:23697806
- rps20: rps20delta (deletion, microscopy) PMID:23697806
- rps3: rps3delta (deletion, microscopy) PMID:23697806
- rpt1: rpt1delta (deletion, microscopy) PMID:23697806
- rpt2: rpt2delta (deletion, microscopy) PMID:23697806
- rpt3: rpt3delta (deletion, microscopy) PMID:23697806
- rpt5: rpt5delta (deletion, microscopy) PMID:23697806
- rrb1 (WD repeat-containing protein Rrb1): rrb1delta (deletion, microscopy) PMID:23697806
- rrn3: rrn3delta (deletion, microscopy) PMID:23697806
- rrp41: rrp41delta (deletion, microscopy) PMID:23697806
- rrs1: rrs1delta (deletion, microscopy) PMID:23697806
- rsa4: rsa4delta (deletion, microscopy) PMID:23697806
- rvb1: rvb1delta (deletion, microscopy) PMID:23697806
- saf3: saf3delta (deletion, microscopy) PMID:23697806
- sap145: sap145delta (deletion, microscopy) PMID:23697806
- scm3: scm3delta (deletion, microscopy) PMID:23697806
- sct1: sct1delta (deletion, microscopy) PMID:23697806
- sda1: sda1delta (deletion, microscopy) PMID:23697806
- sec16: sec16delta (deletion, microscopy) PMID:23697806
- sec17: sec17delta (deletion, microscopy) PMID:23697806
- sec18: sec18delta (deletion, microscopy) PMID:23697806
- sec21: sec21delta (deletion, microscopy) PMID:23697806
- sec24: sec24delta (deletion, microscopy) PMID:23697806
- sec27: sec27delta (deletion, microscopy) PMID:23697806
- sec39: sec39delta (deletion, microscopy) PMID:23697806
- sen15: sen15delta (deletion, microscopy) PMID:23697806
- sld3: sld3delta (deletion, microscopy) PMID:23697806
- smd1: smd1delta (deletion, microscopy) PMID:23697806
- smd2: smd2delta (deletion, microscopy) PMID:23697806
- sme1: sme1delta (deletion, microscopy) PMID:23697806
- smf1: smf1delta (deletion, microscopy) PMID:23697806
- smp3: smp3delta (deletion, microscopy) PMID:23697806
- snu66: snu66delta (deletion, microscopy) PMID:23697806
- spb1: spb1delta (deletion, microscopy) PMID:23697806
- spc3: spc3delta (deletion, microscopy) PMID:23697806
- spi1: spi1delta (deletion, microscopy) PMID:23697806
- SPOM_SPAC1B9.03C: SPAC1B9.03cdelta (deletion, microscopy) PMID:23697806
- SPOM_SPAC22H10.05C: SPAC22H10.05cdelta (deletion, microscopy) PMID:23697806
- SPOM_SPAC4H3.08: fox2delta (deletion, microscopy) PMID:23697806
- SPOM_SPAC630.12: ted2delta (deletion, microscopy) PMID:23697806
- SPOM_SPAC806.02C (iron-sulfur assembly component): SPAC806.02cdelta (deletion, microscopy) PMID:23697806
- SPOM_SPBC13G1.05: emp65delta (deletion, microscopy) PMID:23697806
- SPOM_SPBC27B12.12C: SPBC27B12.12cdelta (deletion, microscopy) PMID:23697806
- SPOM_SPBC56F2.07C (ribosome biogenesis factor recycling AAA family ATPase): SPBC56F2.07cdelta (deletion, microscopy) PMID:23697806
- SPOM_SPCC1450.15: SPCC1450.15delta (deletion, microscopy) PMID:23697806
- SPOM_SPCC1672.01: SPCC1672.01delta (deletion, microscopy) PMID:23697806
- spp42: spp42delta (deletion, microscopy) PMID:23697806
- spt16 (histone H2A-H2B chaperone, FACT complex subunit Spt16): spt16delta (deletion, microscopy) PMID:23697806
- srp102: srp102delta (deletion, microscopy) PMID:23697806
- sua7: sua7delta (deletion, microscopy) PMID:23697806
- syb1: syb1delta (deletion, microscopy) PMID:23697806
- taf1: taf1delta (deletion, microscopy) PMID:23697806
- taf12 (SAGA complex/transcription factor TFIID complex subunit A Taf12): taf12delta (deletion, microscopy) PMID:23697806
- taf7: taf7delta (deletion, microscopy) PMID:23697806
- tap42: tap42delta (deletion, microscopy) PMID:23697806
- tef5: tef5delta (deletion, microscopy) PMID:23697806
- thg1: thg1delta (deletion, microscopy) PMID:23697806
- thr1: thr1delta (deletion, microscopy) PMID:23697806
- tif11: tif11delta (deletion, microscopy) PMID:23697806
- tif303: tif303delta (deletion, microscopy) PMID:23697806
- tif307: tif307delta (deletion, microscopy) PMID:23697806
- tif471: tif471delta (deletion, microscopy) PMID:23697806
- tif5: tif5delta (deletion, microscopy) PMID:23697806
- tim16: pam16delta (deletion, microscopy) PMID:23697806
- tol1: tol1delta (deletion, microscopy) PMID:23697806
- trl1: trl1delta (deletion, microscopy) PMID:23697806
- trp1 (anthranilate synthase component II): trp1delta (deletion, microscopy) PMID:23697806
- trp3 (anthranilate synthase component I): trp3delta (deletion, microscopy) PMID:23697806
- tsc3: tsc3delta (deletion, microscopy) PMID:23697806
- tsr2: tsr2delta (deletion, microscopy) PMID:23697806
- ubc11: ubc11delta (deletion, microscopy) PMID:23697806
- ufe1: ufe1delta (deletion, microscopy) PMID:23697806
- ura6: ura6delta (deletion, microscopy) PMID:23697806
- utp14 (U3 snoRNP protein Utp14): utp14delta (deletion, microscopy) PMID:23697806
- utp21: utp21delta (deletion, microscopy) PMID:23697806
- utp3: utp3delta (deletion, microscopy) PMID:23697806
- utp4: utp4delta (deletion, microscopy) PMID:23697806
- utp7: utp7delta (deletion, microscopy) PMID:23697806
- vma10: vma10delta (deletion, microscopy) PMID:23697806
- vma11: vma11delta (deletion, microscopy) PMID:23697806
- vma13: vma13delta (deletion, microscopy) PMID:23697806
- vma2: vma2delta (deletion, microscopy) PMID:23697806
- vma3: vma3delta (deletion, microscopy) PMID:23697806
- vma4 (V-type ATPase V1 subunit E): vma4delta (deletion, microscopy) PMID:23697806
- vma7: vma7delta (deletion, microscopy) PMID:23697806
- vrs1: vrs1delta (deletion, microscopy) PMID:23697806
- vti1 (SNARE protein Vti1): vti1delta (deletion, microscopy) PMID:23697806
- wdr70: wdr70delta (deletion, microscopy) PMID:23697806
- ykt6: ykt6delta (deletion, microscopy) PMID:23697806
- yos1: yos1delta (deletion, microscopy) PMID:23697806
- ypt2: ypt2delta (deletion, microscopy) PMID:23697806
- yrs1: yrs1delta (deletion, microscopy) PMID:23697806
- ytm1: ytm1delta (deletion, microscopy) PMID:23697806
